progressive ataxia absent speech neurodevelopmental disorder with poor growth and dysmorphic facies
Caenorhabditis elegans, Alliance of Genome Resources disease annotations

A syndrome characterized by dysmorphic facies, delayed motor development with ataxic or spastic gait, impaired intellectual development with absent speech, and poor overall growth, including microcephaly and short stature,  that has material basis in homozygous mutation in the SEL1L gene on chromosome 14q31.

Identifier: DOID:0070813
Synonyms: NEDGSAF
Parent terms: is a autosomal recessive disease; is a syndrome; is a Facies; is a Ataxia; is a speech disorder
Evidence codes: IEA electronic annotation

Associated genes (1):
- sel-1 (S5 DRBM domain-containing protein): implicated via orthology, IEA based on SEL1L (Hsa)
